Organism: Homo sapiens
Source: miEAA, miRPathDB Reactome mature

microRNAs (2):
hsa-miR-4482-3p, hsa-miR-3613-5p

microRNA set: Response to metal ions
